# EKC/KEOPS complex

Organism: Rattus norvegicus
Source: Gene Ontology annotations
Aspect: cellular component
Evidence codes: IBA biological aspect of ancestor; IEA electronic annotation; ISO sequence orthology; ISS sequence or structural similarity

A protein complex involved in t6A tRNA modification. For example, in Saccharomyces cerevisiae the complex contains Bud32p, Kae1p, Gon7p, Cgi121p, and Pcc1p.

Genes annotated directly (5):
- ENSRNOG00000069094: part of, IEA
- Osgep (O-sialoglycoprotein endopeptidase): part of, IEA; ISS; IBA; ISO
- Tp53rka (Tp53 tumor protein p53 regulating kinase A): part of, IBA; IEA; ISO
- Tp53rkb (tumor protein p53 regulating kinase B): part of, IBA; IEA
- Tprkb (Tp53rk binding protein): part of, ISS; IBA; ISO

Genes annotated directly: part of, IBA (5):
- Ctag2 (cancer/testis antigen 2)
- Ctag2l1 (cancer/testis antigen 2 like 1)
- Ctag2l2 (cancer/testis antigen 2 like 2)
- LOC134484033 (EKC/KEOPS complex subunit LAGE3-like)
- LOC134484035 (EKC/KEOPS complex subunit LAGE3-like)

Identifier: GO:0000408
Synonyms: endopeptidase-like kinase chromatin-associated protein complex; KEOPS/EKC complex; kinase, putative endopeptidase and other proteins of small size protein complex
Parent terms: is a transferase complex
